inclusion body myopathy with Paget disease of bone and frontotemporal dementia
Homo sapiens, Rat Genome Database disease ontology annotations

A syndrome that is characterized by progressive proximal muscle weakness, steolytic bone lesions consistent with Paget disease, and frontotemporal dementia and has material basis in mutation in the valosin containing protein.

Identifier: DOID:0050881
Synonyms: IBMPFD; INCLUSION BODY MYOPATHY WITH EARLY-ONSET PAGET DISEASE AND FRONTOTEMPORAL DEMENTIA; inclusion body myopathy with early-onset Paget disease of bone and-or frontotemporal dementia; inclusion body myopathy with Paget's disease of bone and frontotemporal dementia; Inclusion Body Myopathy with Paget Disease of Bone and-or Frontotemporal Dementia; Lower Motor Neuron Degeneration With Paget-Like Bone Disease
Parent terms: is a limb-girdle muscular dystrophy; is a syndrome; is a inclusion body myositis; is a Paget disease of bone; is a frontotemporal dementia
Child terms with annotated genes: inclusion body myopathy and brain white matter abnormalities (1); inclusion body myopathy with early-onset Paget disease of bone with or without frontotemporal dementia 2 (1); inclusion body myopathy with early-onset Paget disease of bone with or without frontotemporal dementia 1 (1); inclusion body myopathy with early-onset Paget disease of bone with or without frontotemporal dementia 3 (1)
Evidence codes: EXP inferred from experiment; IAGP association of genotype and phenotype; IEP expression pattern; ISS sequence or structural similarity

Genes annotated directly (5):
- VCP (valosin containing protein): EXP from CTD PMID:25884947; IAGP from ClinVar PMID:15034582; IAGP from ClinVar PMID:17576681; 7 more
- TNF (tumor necrosis factor): IEP PMID:24119107
- HNRNPA2B1 (heterogeneous nuclear ribonucleoprotein A2/B1): EXP from CTD; IAGP PMID:23455423
- EGF (epidermal growth factor): IEP PMID:24119107
- HNRNPA1 (heterogeneous nuclear ribonucleoprotein A1): EXP from CTD; IAGP from ClinVar PMID:23455423

Further genes annotated to more specific terms (1):
ANXA11
